Organism: Homo sapiens
Source: miEAA, miRWalk GO mature

microRNAs (6):
- hsa-miR-335-5p
- hsa-miR-98-5p
- hsa-miR-132-3p
- hsa-miR-615-3p
- hsa-miR-7-5p
- hsa-miR-10a-5p

microRNA set: GO0004889 acetylcholine activated cation selective channel activity
